lichen planus
Drosophila melanogaster, Alliance of Genome Resources disease annotations

A lichen disease that is located in skin, located in tongue or located in oral mucosa, which presents itself in the form of papules, lesions or rashes.

Identifier: DOID:9201
Synonyms: lichen ruber planus; lichen rubra planus
Parent terms: is a lichen disease
Evidence codes: IEA electronic annotation

Associated genes (2):
- Cat (Catalase): marker via orthology, IEA based on CAT (Hsa)
- CatB (Catalase B): marker via orthology, IEA based on CAT (Hsa)
